enterocele
Drosophila melanogaster, Alliance of Genome Resources disease annotations

A prolapse of female genital organ that is characterized by the descent of a peritoneal sac containing small bowel into the rectovagnial space causing a bulge in the posterior vaginal wall.

Identifier: DOID:1283
Synonyms: hernia; hernias
Parent terms: is a prolapse of female genital organ; is a rectal disease; is a Anatomical Pathological Conditions
Child terms with annotated genes: meningocele (4); Encephalocele (10); Abdominal Hernia (5); Diaphragmatic Hernia (39)
Evidence codes: IEA electronic annotation

Associated genes (8):
- prd (paired): marker via orthology, IEA based on Pax3 (Rno)
- usp (ultraspiracle): marker via orthology, IEA based on Rxra (Rno)
- gsb-n (gooseberry-neuro): marker via orthology, IEA based on Pax3 (Rno)
- P5CS (Delta[1]-pyrroline-5-carboxylate synthase): implicated via orthology, IEA based on ALDH18A1 (Hsa)
- Nos (Nitric oxide synthase): marker via orthology, IEA based on Nos3 (Rno)
- gsb (gooseberry): marker via orthology, IEA based on Pax3 (Rno)
- nau (nautilus): marker via orthology, IEA based on Myod1 (Rno)
- scro (scarecrow): marker via orthology, IEA based on Nkx2-1 (Rno)

Further genes annotated to more specific terms (54):
5-HT2B, Acer, Ance, ATP7, Cbl, Cc2d2a, Cep290, CG11760, CG15923, CG31075, CG3328, CG4820, CG7497, cos, dpp, Dr, Fim, hbn, hts, InR, LRP1, mgl, Mks1, N, Nach,
neb, nej, Nup107, Nup133, pnr, Pph13, ppk, ppk12, ppk16, ppk28, ppk8, Ptx1, Pvr, SerT, sfl, sli, Sod1, Sod2, Sod3, Sox15, svp, Tcs1, Tcs3, Tcs5, Tcs6,
TMEM216, ush, Vang, wuho
